Organism: Xenopus laevis
Source: Alliance of Genome Resources disease annotations
Evidence codes: IEA electronic annotation

Associated genes (2):
- twist2.L (twist family bHLH transcription factor 2 L homeolog): implicated via orthology, IEA based on TWIST2 (Hsa)
- twist2.S (twist family bHLH transcription factor 2 S homeolog): implicated via orthology, IEA based on TWIST2 (Hsa)

Disease: ablepharon macrostomia syndrome
A syndrome characterized by ablepharon, macrostomia, abnormal external ears, syndactyly of the hands and feet, dry and coarse skin or redundant folds of skin, absent or sparse hair, genital malformations and developmental delay and that has material basis in heterozygous mutation in the TWIST2 gene on chromosome 2q37.
Identifier: DOID:0060550
Synonyms: AMS
Parent terms: is a autosomal dominant disease; is a syndrome; is a Multiple Abnormalities; is a Macrostomia; is a Eye Abnormalities
